# thymine catabolic process

Organism: Danio rerio
Source: Gene Ontology annotations
Aspect: biological process
Evidence codes: IBA biological aspect of ancestor; ISS sequence or structural similarity

The chemical reactions and pathways resulting in the breakdown of thymine, 5-methyluracil, one of the two major pyrimidine bases present (as thymidine) in DNA but not found in RNA other than (as ribothymidine) in transfer RNA, where it is a minor base.

Genes annotated directly (1):
- dpydb (dihydropyrimidine dehydrogenase b): involved in, ISS; IBA

Identifier: GO:0006210
Synonyms: thymine breakdown; thymine catabolism; thymine degradation
Parent terms: is a pyrimidine nucleobase catabolic process; is a thymine metabolic process
